Organism: Drosophila melanogaster
Source: Alliance of Genome Resources disease annotations
Evidence codes: IEA electronic annotation

Associated genes (1):
- Taf2 (TBP-associated factor 2): implicated via orthology, IEA based on TAF2 (Hsa)

Disease: autosomal recessive intellectual developmental disorder 40
An autosomal recessive intellectual developmental disorder that has material basis in homozygous mutation in the TAF2 gene on chromosome 8q24.
Identifier: DOID:0081205
Synonyms: Mental Retardation, Autosomal Recessive 40; MICROCEPHALY-THIN CORPUS CALLOSUM-INTELLECTUAL DISABILITY SYNDROME; MRT40; NEDFCF; neurodevelopmental disorder with feeding difficulties, thin corpus callosum, and foot deformity; TAF2-RELATED CONDITION
Parent terms: is a autosomal recessive intellectual developmental disorder
